Compounds and their targets, Probes & Drugs
Organism: Homo sapiens
Each line gives the genes, then the name.

NLRP3 (cellular pActivity 7.11) -> NLRP3/AIM2-IN-3
NLRP3 (cellular pActivity 8.06) -> usnoflast
NLRP3 (cellular pActivity 9.64) -> Inflammasome Inhibitor 4b
NLRP3 (covalent) -> INF39
NLRP3 (covalent) -> PD137231
NLRP3 (covalent) -> PD137232
NLRP3 (covalent) -> PD137233
NLRP3 (covalent) -> PD137234
NLRP3 (covalent) -> PD137235
NLRP3 (covalent) -> PD137236
NLRP3 (covalent) -> PD137237
NLRP3 (covalent) -> PD138999
NLRP3 (inhibitor) -> RRx-001
NLRP3 (inhibitor) -> AZD4144
NLRP3 (inhibitor; biochemical pActivity 6.0) -> Selnoflast
NLRP3 (inhibitor; biochemical pActivity 6.3; cellular pActivity 5.27) -> CY-09
NLRP3 (inhibitor; biochemical pActivity 6.59; cellular pActivity 6.58) -> CP 424174
NLRP3 (inhibitor; biochemical pActivity 6.6; cellular pActivity 7.56) -> JNJ-79883960
NLRP3 (inhibitor; biochemical pActivity 6.85; cellular pActivity 6.58) -> Emlenoflast
NLRP3 (inhibitor; biochemical pActivity 6.94; cellular pActivity 6.89) -> compound 15z [PMID: 38029358]
NLRP3 (inhibitor; biochemical pActivity 7.18; cellular pActivity 7.18) -> NDT-19795
NLRP3 (inhibitor; biochemical pActivity 7.29; cellular pActivity 7.54) -> GDC-2394
NLRP3 (inhibitor; biochemical pActivity 7.96) -> NT-0249
NLRP3 (inhibitor; biochemical pActivity 8.22) -> NP3-742
NLRP3 (inhibitor; biochemical pActivity 8.5) -> compound 17 [WO2024240153]
NLRP3 (inhibitor; biochemical pActivity 8.9); UMOD (biochemical pActivity 8.9) -> NLRP3 inhibitor 3 [PMID: 33255820]
NLRP3 (inhibitor; biochemical pActivity 9.0; cellular pActivity 6.0; drug target) -> DAPANSUTRILE
NLRP3 (inhibitor; biochemical pActivity 9.49; cellular pActivity 9.09) -> NT-0796
NLRX1 (activator, agonist; biochemical pActivity 4.52) -> AMELENODOR
NMBR (agonist; biochemical pActivity 5.0); GRPR (agonist; biochemical pActivity 5.0); BRS3 (agonist; biochemical pActivity 7.6; cellular pActivity 7.85) -> MK-5046
NMBR (agonist; biochemical pActivity 6.87); GRPR (agonist; biochemical pActivity 9.75) -> PD144099
NMBR (agonist; biochemical pActivity 8.59); GRPR (agonist; biochemical pActivity 8.57); BRS3 (biochemical pActivity 5.16) -> ranatensin
NMBR (agonist; biochemical pActivity 8.64); GRPR (agonist; biochemical pActivity 5.52) -> Phyllolitorin
NMBR (agonist; biochemical pActivity 9.2); GRPR (agonist; biochemical pActivity 7.47); GRP (biochemical pActivity 7.01) -> neuromedin B
NMBR (antagonist; biochemical pActivity 8.2; cellular pActivity 7.33) -> PD 165929
NMBR (biochemical pActivity 5.72) -> [D-Phe12]-Bombesin acetate
NMBR (biochemical pActivity 6.34); GRPR (biochemical pActivity 7.51); BRS3 (biochemical pActivity 5.51) -> Rhodei-Litorin
NMBR (biochemical pActivity 7.33); GRPR (biochemical pActivity 6.62); BRS3 (biochemical pActivity 5.68) -> Phyllolitorin
NMBR (cellular pActivity 5.5); BRS3 (cellular pActivity 5.19); GRPR (agonist; cellular pActivity 7.47) -> [125I]GRP (human)
NMCA (inhibitor; covalent) -> PD193998
